Organism: Rattus norvegicus
Source: miRDB v6.0
Method: targets predicted by MirTarget, scored from 50 to 100; a score above 80 is most likely real

Predicted targets, score 80 to 90 (15):
Abcd1, Adat1, Ammecr1l, Card19, Celsr3, Chchd4, Efhd2, Fchsd1, Gmpr, Klhl28, Panx2, Qtrt2, Tmem135, Vkorc1l1, Zfp513

Predicted targets, score 90 to 100 (6):
Lypla2, Proc, Snai1, Os9, Slc1a2, Dyrk1b

microRNA: rno-miR-296-5p
